Organism: Mus musculus
Source: Mouse Genome Informatics, Mammalian Phenotype annotations of single-gene genotypes
Further genes annotated only to more specific terms: 810

Genes whose perturbation gives this phenotype (28):
- Angptl6 (angiopoietin-like 6): Angptl6<tm1Yo>/Angptl6<tm1Yo> PMID:15778720
- b2b3121Clo: b2b3121Clo/b2b3121Clo
- Chrd (chordin): Chrd<tm1Emdr>/Chrd<tm1Emdr> PMID:10688202
- Dsg2 (desmoglein 2): Dsg2<em1Spin>/Dsg2<em1Spin> PMID:36268721
- Efnb2 (ephrin B2): Efnb2<tm1.1Henk>/Efnb2<tm1.1Henk> PMID:15223333
- Eya1 (EYA transcriptional coactivator and phosphatase 1): Eya1<tm1Rilm>/Eya1<tm1Rilm> PMID:21364285
- Hacd2 (3-hydroxyacyl-CoA dehydratase 2): Hacd2<tm1b(EUCOMM)Hmgu>/Hacd2<tm1b(EUCOMM)Hmgu> PMID:36693621
- Ift88 (intraflagellar transport 88): Ift88<cbbs>/Ift88<cbbs> PMID:19036983
- Kat7 (K(lysine) acetyltransferase 7): Kat7<tm1.2Avo>/Kat7<tm1.2Avo> PMID:21149574
- Kdm6a (lysine (K)-specific demethylase 6A): Kdm6a<Gt(RRA094)Byg>/Kdm6a<Gt(RRA094)Byg> PMID:23028370; Kdm6a<tm1b(EUCOMM)Wtsi>/Kdm6a<tm1b(EUCOMM)Wtsi> PMID:23028370
- Med1 (mediator complex subunit 1): Med1<tm1Jkr>/Med1<tm1Jkr> PMID:11724781
- Phc1 (polyhomeotic 1): Phc1<tm1Os>/Phc1<tm1Os> PMID:12122109
- Rasip1 (Ras interacting protein 1): Rasip1<tm1.1Oncl>/Rasip1<tm1.1Oncl> PMID:21396893
- Rere (arginine glutamic acid dipeptide (RE) repeats): Rere<eyes3>/Rere<om> PMID:23451234
- Sema3d (sema domain, immunoglobulin domain (Ig), short basic domain, secreted, (semaphorin) 3D): Sema3d<tm2.1(GFP/cre)Joe>/Sema3d<tm2.1(GFP/cre)Joe> PMID:23685842
- Six1 (sine oculis-related homeobox 1): Six1<tm1Mair>/Six1<tm1Mair> PMID:21364285
- Smad7 (SMAD family member 7): Smad7<tm1.1Shou>/Smad7<tm1.1Shou> PMID:18952608
- Smg1 (SMG1 nonsense mediated mRNA decay associated PI3K related kinase): Smg1<Gt(RRT449)Byg>/Smg1<Gt(RRT449)Byg> PMID:20566848
- Tab1 (TGF-beta activated kinase 1/MAP3K7 binding protein 1): Tab1<tm1Geny>/Tab1<tm1Geny> PMID:12464436
- Tbx1 (T-box 1): Tbx1<tm1Bem>/Tbx1<tm1Bem> PMID:21364285; Tbx1<tm1Bem>/Tbx1<+> PMID:21364285
- Tbx18 (T-box18): Tbx18<tm1.1Mwmy>/Tbx18<tm1.1Mwmy> PMID:24016759
- Tbx2 (T-box 2): Tbx2<tm1Pa>/Tbx2<tm1Pa> PMID:15459098
- Tbx3 (T-box 3): Tbx3<tm1.1Moon>/Tbx3<tm2Moon> PMID:22203979; Tbx3<tm2.1Moon>/Tbx3<tm2.1Moon> PMID:22203979
- tga: tga/tga PMID:15548583
- Tgfb2 (transforming growth factor, beta 2): Tgfb2<tm1Doe>/Tgfb2<tm1Doe> PMID:11390347
- Ttn (titin): Ttn<shru>/Ttn<shru> PMID:15136139
- Wasf2 (WASP family, member 2): Wasf2<tm1Tta>/Wasf2<tm1Tta> PMID:12879075
- Wrn (Werner syndrome RecQ like helicase): Wrn<b2b3121.1Clo>/Wrn<b2b3121.1Clo>

Phenotype: abnormal cardiovascular development
aberrant formation or incomplete differentiation of the cardiovascular system
Identifier: MP:0002925
Parent terms: is a abnormal cardiovascular system morphology
Child terms with annotated genes: abnormal vascular development (546); abnormal heart development (381); abnormal cardiac outflow tract development (154); abnormal cardiac epithelial to mesenchymal transition (18); abnormal cardiac mesenchyme morphology (4); abnormal cardiogenic mesoderm morphology (3); abnormal cardiogenic plate morphology (3); abnormal aortic sac morphology (5); abnormal cardiac neural crest cell morphology (4)
